Organism: Canis lupus familiaris
Source: Gene Ontology annotations
Aspect: biological process
Evidence codes: IBA biological aspect of ancestor; IEA electronic annotation

Genes annotated directly (2):
- HIP1R (huntingtin interacting protein 1 related): involved in, IBA; IEA
- HIP1 (huntingtin interacting protein 1): involved in, IBA; IEA

GO term: positive regulation of platelet-derived growth factor receptor-beta signaling pathway
Any process that activates or increases the frequency, rate or extent of platelet-derived growth factor receptor-beta signaling pathway.
Identifier: GO:2000588
Synonyms: positive regulation of betaPDGF receptor signaling pathway; positive regulation of PDGF receptor-beta signaling pathway; positive regulation of PDGFR-beta signaling pathway; positive regulation of platelet-derived growth factor receptor-beta signalling pathway
Parent terms: is a positive regulation of platelet-derived growth factor receptor signaling pathway; is a regulation of platelet-derived growth factor receptor-beta signaling pathway
Regulates: positively regulates platelet-derived growth factor receptor-beta signaling pathway
